Organism: Aspergillus nidulans FGSC A4
Source: Gene Ontology annotations
Aspect: molecular function
Evidence codes: IEA electronic annotation

Genes annotated directly (1):
- ANIA_01594 (uncharacterized protein): enables, IEA

GO term: ent-pimara-8(14),15-diene synthase activity
Catalysis of the reaction: ent-copalyl diphosphate = ent-pimara-8(14),15-diene + diphosphate.
Identifier: GO:0034282
Synonyms: ent-copalyl-diphosphate diphosphate-lyase [ent-pimara-8(14),15-diene-forming] activity
Parent terms: is a carbon-oxygen lyase activity, acting on phosphates
